Organism: Homo sapiens
Source: DIANA-TarBase v9

Targets supported by HITS-CLIP (66):
- ABCA2 (ATP binding cassette subfamily A member 2)
- ANKHD1 (ankyrin repeat and KH domain containing 1)
- ANKHD1-EIF4EBP3 (ANKHD1-EIF4EBP3 readthrough)
- ANKS1A (ankyrin repeat and sterile alpha motif domain containing 1A)
- AP2B1 (adaptor related protein complex 2 subunit beta 1)
- APTX (aprataxin)
- BLTP1 (bridge-like lipid transfer protein family member 1)
- BRAF (B-Raf proto-oncogene, serine/threonine kinase)
- CHERP (calcium homeostasis endoplasmic reticulum protein)
- CNTNAP1 (contactin associated protein 1)
- CSPG5 (chondroitin sulfate proteoglycan 5)
- DMD (dystrophin)
- DOCK4 (dedicator of cytokinesis 4)
- DORIP1 (dopamine receptor interacting protein 1)
- EIF2S2 (eukaryotic translation initiation factor 2 subunit beta)
- EIF4G3 (eukaryotic translation initiation factor 4 gamma 3)
- ELL2 (elongation factor for RNA polymerase II 2)
- ENSG00000255330
- FBXL4 (F-box and leucine rich repeat protein 4)
- FBXO8 (F-box protein 8)
- FEM1B (fem-1 homolog B)
- FRRS1L (ferric chelate reductase 1 like)
- GABBR1 (gamma-aminobutyric acid type B receptor subunit 1)
- GABRB2 (gamma-aminobutyric acid type A receptor subunit beta2)
- GNB2 (G protein subunit beta 2)
- HCFC1 (host cell factor C1)
- INPP4A (inositol polyphosphate-4-phosphatase type I A)
- KCNMA1 (potassium calcium-activated channel subfamily M alpha 1)
- KIAA1217 (KIAA1217)
- LMNA (lamin A/C)
- LOC128071547 (uncharacterized LOC128071547)
- MON1A (MON1 vesicular trafficking associated A)
- MTCL3 (MTCL family member 3)
- MTHFD1 (methylenetetrahydrofolate dehydrogenase, cyclohydrolase and formyltetrahydrofolate synthetase 1)
- NNT (nicotinamide nucleotide transhydrogenase)
- OPA1 (OPA1 mitochondrial dynamin like GTPase)
- PANK2 (pantothenate kinase 2)
- PCDHA11 (protocadherin alpha 11)
- PCDHB9 (protocadherin beta 9)
- PDE1C (phosphodiesterase 1C)
- PHB1 (prohibitin 1)
- PIGU (phosphatidylinositol glycan anchor biosynthesis class U)
- PLCE1 (phospholipase C epsilon 1)
- PLXNA2 (plexin A2)
- PNPLA6 (patatin like domain 6, lysophospholipase)
- PRPF8 (pre-mRNA processing factor 8)
- PTTG1IP (PTTG1 interacting protein)
- RANGAP1 (Ran GTPase activating protein 1)
- RAP2C (RAP2C, member of RAS oncogene family)
- RBBP4 (RB binding protein 4, chromatin remodeling factor)
- RIMKLA (ribosomal modification protein rimK like family member A)
- RIMS1 (regulating synaptic membrane exocytosis 1)
- RLF (RLF zinc finger)
- RNF149 (ring finger protein 149)
- RPL14 (ribosomal protein L14)
- SEZ6L2 (seizure related 6 homolog like 2)
- SIDT2 (SID1 transmembrane family member 2)
- SLC1A3 (solute carrier family 1 member 3)
- SSBP3 (single stranded DNA binding protein 3)
- STRN (striatin)
- TGFBR2 (transforming growth factor beta receptor 2)
- TMEM168 (transmembrane protein 168)
- UBAP2L (ubiquitin associated protein 2 like)
- VPS8 (VPS8 subunit of CORVET complex)
- WRAP53 (WD repeat containing antisense to TP53)
- ZBTB4 (zinc finger and BTB domain containing 4)

Targets supported by HITS-CLIP, PAR-CLIP (2):
EIF2S3 PPP2CB

Targets supported by PAR-CLIP (188):
ZMIZ1, IQGAP1, ZMYM2, TTL, YARS1, MCL1, UBN2, DENND1B, USPL1, RGL2, ZNF623, CLTC, HP1BP3, AAR2, RPN1, MACROD2, MICU1, VCPIP1, GID4, NCKAP1, GNPDA1, CDK8, ITPR1, ATP6V1A, KLHL20,
ZNF12, IKZF1, SDHC, RABL6, RAB11FIP2, LDHA, ERVK3-1, JARID2, ZBTB34, NFKBIA, RIC1, SPOPL, YES1, MAP7D2, ATP5F1A, SNRK, CAPZA2, CAMSAP2, RABGAP1, ADGRL3, TMEM167A, DENND4A, FLCN, APPBP2, ACIN1,
SERINC3, UBXN2A, BAZ2A, SLC44A1, TNRC18, RTF1, GATAD1, USP15, ARHGAP12, MTF1, FBXO34, ADIPOR2, NCOA1, ATP6V0D1, ATP5F1B, CDCA2, RICTOR, MTPN, MIA3, DCAF10, CCNB1, ATOSA, RFC1, UHRF2, MBNL3,
RPS6KB1, NFKBIZ, RPL4, VDR, CAPN7, MOB1A, STARD9, VCP, BRI3BP, PPWD1, WBP1L, TXNRD1, XRCC4, ZDHHC16, MIER3, TNRC6B, CPT2, NUCLEOLIN, DNAJB9, RAB3GAP1, MYC, TMEM97, GBF1, COQ10B, EXOC4,
CDC5L, ZNF567, PPP4R2, TAOK1, WARS1, KLHL15, NEK9, RFX7, SACM1L, SEC31A, TOP1, SOS1, VIRMA, ZNF70, ADIPOR1, GPBP1, NDUFA12, CD164, ZHX1, CHP1, ATPAF1, H4C14, RPAP1, KMT2C, H4C1,
RAB1A, FAM117B, ELAVL1, HIPK3, RPRD2, DYRK1A, GFPT1, NDUFB11, DICER1, EXT1, KIF19, PRKAA1, NCOR2, KDSR, ZNF445, GORASP2, TMEM35B, SMC1A, ACSL4, LUC7L2, PPP2R1A, NHLRC2, SPATA20, PHF21A, SUGT1,
BUB1, HSP90AA1, TANK, PRDM4, DNAJA1, PSMB1, CYREN, SMC4, SLC39A1, NF1, GABPB1, RBAK, NSD1, FAM76A, TPGS2, MBD2, CASP8AP2, PROP1, MOB3C, HJURP, AUTS2, RPRD1A, NUFIP2, SHISA5, INSIG2,
SMAD4, METTL25, PHF20L1, LRCH3, RBM12, LIMA1, MBNL2, VEGFA, H2BC5, CARS1, ADGRG6, RESF1, ELOA

microRNA: hsa-miR-598-5p
